hsa-miR-548h
Homo sapiens, Harmonizome dataset TargetScan Predicted Conserved microRNA Targets

Link: http://www.targetscan.org/cgi-bin/targetscan/vert_70/targetscan.cgi?mirg=hsa-miR-548h
Set type: microRNA
Association: target gene-microRNA associations predicted using conserved miRNA seed sequences
Measurement: association by computational motif search

Genes (663):
MOSPD1, NOTUM, SDF4, MAB21L2, CECR2, UQCRB, RALA, WDR47, DBI, NR3C2, SRI, U2AF2, HECA, SETD2, ANKH, ME1, NTF3, CLIP4, NFAT5, BEND7, LACTB2, ARHGAP42, ZDHHC20, BTG2, ADGRB3,
SON, IGSF11, CCDC117, OAZ1, NCOA5, TOLLIP, EPHA3, UBE2A, LEF1, PRRC1, PPARG, GPR155, ACTN4, LRRC4B, ARID2, MAPK6, STYX, TMEM135, MAST3, TOR1AIP1, ACSL6, ATXN2, POPDC1, BTC, RETREG1,
CSNK1E, LRRTM3, HMGN2, ANAPC1, METAP1, MIDEAS, ANKRD10, TCF12, RPS6KA6, TLK2, NFKB1, BCL2L2, RALGPS1, RHOT1, DDIT4, KLF15, CCNT2, RAB1A, CELF1, CCNB1, SPTBN1, TAF4, SH3BGRL, MYCN, RGPD4,
UBE4A, TCEAL8, BTG3, GCC2, NRXN1, PIGX, MIER1, C6orf89, FOXA1, RHOBTB1, LHX2, FCGR2B, PREX1, C8orf34, RGPD8, MAML1, ACAP2, TUT7, CHD9, TMF1, LARP4, RESF1, ZNF654, CBX3, MRPS23,
FZD7, NAA15, PIAS3, LRP1B, NIPA2, CEP120, DLGAP2, ATXN2L, MMUT, SPOCK3, TCAF1, GRB10, CNIH1, PITX2, KLHL36, FAM114A1, POLR2H, SMCHD1, ARMCX3, PRKCI, PARP8, MKRN2, GNPTAB, MECP2, HTR4,
SLC6A14, LMX1A, MKLN1, ZNF608, FAM135A, SOX18, TXLNG, GNA13, ILF3, MBNL2, XPNPEP3, CCNA2, PPP1R27, ANP32B, PAIP2B, IRS1, LRIG1, PIAS1, SOX5, AHSA2P, SEMA3C, FLT1, RRAGD, SPAG9, PTPRG,
PRPF40A, FAM193B, SREK1, KLF9, IVNS1ABP, FLRT3, TTC13, CNR1, ATXN7, ZBTB11, PPP1R2, THSD7A, NAV3, DMC1, PXDN, HMBOX1, OSBPL2, CAMSAP2, LYSMD4, NEGR1, CYP3A4, TOMM20, SLC24A3, UGDH, ELL2,
ADARB1, CDH17, HIVEP2, RIMS1, SEC61A2, S1PR1, FAM133A, EP300, SRSF3, ASXL2, ZDHHC21, MAGT1, ZCCHC10, DIS3, RGS7BP, ZNF395, PIGW, TRPC1, FLYWCH2, DSTN, ASCL1, SAMTOR, ELOA, CHTOP, SLC30A5,
TRA2B, NEDD4L, ADAMTS17, JAZF1, PLEKHA8, BOD1L1, CCP110, DLG5, ADK, CRACD, MTF1, SECISBP2L, TOP2A, MEIS2, GABPA, CAV1, ETF1, ZCCHC8, IGSF3, BMI1, PROM1, SFMBT2, RYR3, U2SURP, COMMD3-BMI1,
KRIT1, TXNDC15, SESTD1, PPP5C, ARL6IP6, TNKS2, REV3L, RMND5A, GTF2E2, CDC42BPB, ABHD2, SH2D1A, KHSRP, BAZ2B, PAPOLG, PRDM1, MAFB, MATR3, ZNF503, KITLG, HOXB8, NUDT21, WASF2, JARID2, CEP350,
BRD1, INTS6, YME1L1, VPS26A, ZFTA, PRKAA1, TIFAB, MCC, PROSER1, TMED7, INSM1, SUPT7L, SERINC5, DOCK2, EGR1, NLK, BRD3, TFAP2A, ZFYVE26, UBQLN2, TCF24, ADAMTS9, CHD5, RASSF8, GPD2,
LRP2, PPP3R1, DVL3, FMNL2, SLC1A3, FAXC, DUSP7, TIMM17A, PPP4R4, GRIP1, ZCCHC14, MAPRE1, CEP19, OSR1, IL7, PRNP, LY75, NEFM, RAB6B, SOX14, FGF5, CD81, SMOC2, PGCKA1, CISD2,
LSAMP, UBE2K, NOL4, PLPP5, RGMB, KCMF1, TADA1, HLTF, ADAMTS1, TM9SF3, DIP2B, EEA1, CLEC4D, IPO11, BRWD1, FAM13B, ACSL3, SIX4, ARCN1, SEL1L3, MEX3D, CPSF6, CDS1, CDIN1, CCNG2,
ZSWIM6, SMAD1, FLVCR2, PTGFRN, PEX3, UBE2D2, C6orf120, IL11, STAT3, HYCC1, RIC1, IPMK, CLCA2, RHOBTB3, TMEM255A, HNRNPDL, DDX5, N4BP2, CHURC1, PDCD6, NOVA1, RFC5, FZD3, GATAD1, METTL8,
PRKAG2, TTC39C, CELF5, AUTS2, ZC3H6, CNTLN, MBNL1, FAT4, RAB11A, SERBP1, MATN1, PEX11B, SP3, SLC7A8, TMX3, PSMG1, LRRC56, EPDR1, GLYATL3, RHOQ, ANGEL2, MPRIP, TNS1, CTDSPL2, KAT6A,
TNFRSF19, NFYB, CSNK1D, RAI14, PPHLN1, BCL2L13, OTUD6B, PRELID3B, FOXG1, HOXB3, RAB2A, LRRC8D, ZIC1, HDAC4, CADM1, REEP5, ARHGEF3, CAB39, TNRC6C, MAP2K4, ATG13, ZFPM2, CDK6, PPM1L, VDR,
KCNJ3, NDC1, MGAT4B, KLHDC10, SERTAD4, FAM76B, NAP1L1, RPGRIP1L, ATAD2, CCDC89, OSBPL11, GK, MKX, BTF3L4, NOTCH2, PLCXD3, MAML3, IGF2BP3, MBD2, USP25, GAS7, ZNF200, BAX, XIAP, CACNA2D3,
CLCN5, PHTF2, ZEB2, NACC2, ZFR, LCP1, RAB7A, MBLAC2, CCNY, SPCS2, ZBTB44, NUP50, TAOK3, STT3A, CTCFL, KCNG3, ZMIZ1, DCUN1D3, PKD2, TMCC3, SIK1, BICRAL, HEATR1, SIPA1L2, DIAPH2,
PCLO, ANAPC16, PDE4D, GSE1, ALS2, GJC1, ETV1, GULP1, IRF1, ZNF148, PPP2R5E, FLRT2, KDM5A, PAXBP1, MTPN, CELF3, DLG3, ENPEP, PLAT, TBC1D12, ZNF322, RFXAP, HNRNPA2B1, C9orf40, MIMS1,
GOLGA3, OTX2, EIF4H, PPARGC1B, PTP4A1, SELENOT, TFDP2, KMT2C, MTDH, CD274, EIF2S2, MTMR6, CRPPA, FIGN, EXOC5, WIPF1, BLOC1S2, STX7, SOX11, ACVR2A, SCN1A, ANKRD17, HNRNPA3, YIPF5, MYO10,
NHLH2, KCNQ5, KLF3, CLCN4, PHF21A, CAPN7, LIMS1, ANKIB1, RIC8B, THRAP3, DOT1L, CREBZF, C2CD2, TENM1, HOMER1, ZFHX3, PPP2CA, CUX1, TGFB2, IKZF1, DPH6, DUSP9, PRDM10, L3MBTL4, KPNA4,
SCD5, ZFAND5, BCLAF3, TRAK2, ZNF518B, PTCH1, TMTC1, CD44, IPO5, TRAM2, FRS2, STAG2, PTCD3, SLC31A1, C4orf46, BCL9, ARHGAP26, SYNCRIP, ONECUT2, TSHZ2, ALG9, MTCL2, MAST4, INTS2, SHISA2,
GNAI3, SLC7A11, ZMYND11, MIER3, SCN3A, KCNN3, ARHGEF6, G6PC1, TNKS, CHD7, PTPRJ, FRMPD4, PHLDA1, ANKRD22, USP46, ATP6V0A2, DSC3, ELAVL1, BRWD3, PHIP, MTPAP, LPIN1, GOPC, LPP, RAB8B,
SETD1B, SRCIN1, RSBN1, TOR1AIP2, MYT1L, TNRC6B, FBXO32, IKZF2, MAP4K4, PBX2, FAM53B, CSNK1G1, ZBTB39, SLC25A30, UBASH3B, ZBTB34, DYNC1LI2, SLC23A2, PARM1, SLC5A3, SYT4, ITIH5, ATXN7L1, DCTN5, TNPO1,
PCGF3, ZBTB21, FAM168B, GDNF, MTMR3, ULK2, DCUN1D5, GPCPD1, NCOA1, RUNX1T1, MAFG, E2F3, MAF, CACUL1, MYO5A, MCTP2, HBEGF, IL6ST, ING5, MGAT4A, FNDC3B, DENND1B, ABCA5, QKI, GATAD2B,
VAPA, CPLX2, ACVR2B, LIFR, THRB, C11orf87, SREK1IP1, KPNA1, BCL11B, CAPRIN1, TCF4, AP1S3, CCDC50, DCP1A, DNAJC3, RORA, DOCK3, CCDC71L, IGF1, TEAD1, ZNF831, PRTG, STRN, PURB, KLHL3,
PCNX1, DDHD1, NUS1, GLIPR1, SMAD4, HS2ST1, LCOR, PDE5A, ARK2N, SHANK2, MED1, C1orf21, USP37
